Kinase: MAP4K1 (mitogen-activated protein kinase kinase kinase kinase 1)
Organism: Homo sapiens
Source: KEA3, PhosD.All library
Content: substrates predicted by PhosD

Predicted substrates (53):
ABL1, AKT1, BLNK, CBL, CHUK, CRK, CRKL, DAPP1, DBNL, DLG4, EGFR, EPS8, FYB1, FYN, GRAP2, GRB2, GSK3A, GSK3B, HCK, HCLS1, IKBKB, ITK, LCK, LCP2, LRRK1,
LYN, MAP2K4, MAP2K7, MAP3K11, MAP3K7, MAP4K1, MAP4K2, MAP4K3, MAPK8IP1, MAPK8IP2, NCK1, PIK3R1, PLCG1, PRAM1, PTPN6, SH3GL2, SH3RF1, SHB, SHC1, SRC, STAM, STAM2, SYK, TXK, VAV1,
VAV3, WNK1, ZAP70
